Organism: Homo sapiens
Source: Harmonizome dataset ENCODE Transcription Factor Binding Site Profiles
Set type: transcription factor binding site profile
Association: gene-transcription factor binding site profile associations by binding of transcription factor near transcription start site of gene in cell line
Measurement: transcription factor DNA-binding by ChIP-seq

Genes (387):
ABLIM2, ACD, ACSL6, ACTL6B, ADCYAP1, AGPAT5, ALK, ANK1, ANKHD1, ANKHD1-EIF4EBP3, ANKRD13B, ANKRD34C, AP3B2, ASPHD1, ATP6V0A1, ATP6V1B2, BARHL1, BDNF, BEX1, BEX2, BICDL1, BPIFA4P, BRINP1, BRSK2, BSN,
BSN-DT, BSX, C19orf73, C2CD4A, CA10, CABP1, CACNA1B, CACNG2, CACNG3, CADPS, CALB1, CAMK2N2, CAMKV, CARMIL3, CARTPT, CASD1, CASKIN2, CDK5R1, CDKN2B, CELF3, CELF4, CELF6, CELSR3, CEMIP, CENPB,
CEP15, CHAT, CHCHD4, CHGA, CHGB, CHKA, CHPF, CHRNB2, CLEC10A, CLVS1, CNGA3, CNRIP1, CNTN1, CNTN2, CNTNAP2, COL5A3, CPLX1, CPLX2, CPLX3, CPNE4, CPNE9, CREG2, CRH, CRMP1, CRYBA2,
CST6, CTNNA2, CTXN2, CYB5R4, CYP2B6, DAPK3, DBX1, DDX25, DDX39B, DENND1A, DIABLO, DIRAS1, DISP2, DISP3, DKK3, DNER, DNMT3A, DPH2, DPP10, DPYSL4, DRD2, DRD3, DUT, DYNLL2, ECSIT,
EML2, EPC2, EPHA10, EXOSC3, FAM24A, FAM78B, FBLL1, FBXL15, FBXL16, FCRLB, FERD3L, FGD2, FGF12, FGF18, FOXN4, FSTL4, FSTL5, GABBR2, GABRD, GABRG2, GDAP1, GDAP1L1, GHSR, GJA10, GJD2,
GLRA1, GLRA2, GLRA3, GNG4, GOLGA7B, GPR158, GPR35, GPR6, GPR78, GPRIN1, GPS2, GRIA2, GRID1, GRIK2, GRIN1, GRM1, GRM2, GRM4, GSX1, GUCY1A2, HAUS7, HBA2, HCN1, HCN2, HCN3,
HDAC3, HES1, HES2, HES3, HHATL, HMGN2, HPCA, HRH3, HS3ST2, HTR1A, HTR5A, IL17F, INA, INSM2, IPO13, JAK1, KCNB1, KCNC1, KCNC2, KCNH4, KCNH6, KCNH8, KCNK12, KMT2A, KRT33A,
KRT86, L1CAM, LGR5, LHFPL4, LHFPL5, LHX3, LIN28A, LINC00485, LIPA, LOC200726, LOC729911, LRIT2, LRRC24, MANEAL, MAPK11, MAPK8IP1, MAPK8IP2, MARCHF11, MARCHF4, MATCAP1, MGAT5B, MIR1224, MIR124-2, MIR1253, MIR1257,
MIR132, MIR133B, MIR184, MIR212, MIR4523, MIR575, MIR7-3, MIR7-3HG, MMP24, MOSMO, MTCL3, MYO1A, NABP2, NALF2, NEFH, NEFM, NEUROD4, NIM1K, NMBR, NMNAT2, NMS, NPAS4, NPDC1, NPPA, NPPB,
NRSN1, NRXN1, NSG2, NTPCR, NTSR2, NXPH1, NYAP2, OAS3, OGDHL, OLFM3, ONECUT2, OPRM1, OR1E1, OR1E2, OR2Z1, OTOP3, P2RX5, P2RX5-TAX1BP3, PAQR4, PARD6A, PAXBP1-AS1, PCDH8, PCDHA13, PCLO, PCSK1,
PCSK2, PDE2A, PDE6D, PENK, PHF14, PHYHIPL, PI15, PIGH, PLA2G4C, PLBD2, PODXL2, POU4F2, POU4F3, PPFIA3, PPM1L, PRG3, PRLHR, PRMT8, PROM1, PRSS45P, PRUNE2, PSD, PTPRN, PTPRN2, PTPRR,
PTPRT, PUS3, QSOX2, RAB11FIP4, RAB37, RAB39A, RAB3C, RELL2, RESP18, REST, RGL4, RIC3, RIMKLA, RIMS2, RNF13, RNF213, ROBO3, RPH3A, RTN2, RUNDC3A, RXFP3, RYR1, SARM1, SCAMP5, SCG2,
SCG3, SCGN, SCHIP1, SCN2A, SCN3B, SCRT1, SCRT2, SEC11C, SEC14L5, SEPHS1, SERPINA10, SEZ6, SEZ6L, SEZ6L2, SLC17A6, SLC25A13, SLC35F1, SLC35F4, SLC35G2, SLC36A4, SLC39A3, SLC68A1, SLC6A5, SLC7A14, SLC8A2,
SLITRK1, SMPD3, SNAP25, SNORD88A, SNORD88B, SNTG1, SPAG9, SPINT3, SPIRE2, SRRM3, SRRM4, SST, ST8SIA3, STMN2, STMN3, STXBP5L, SUV39H2, SVOP, SYN1, SYNDIG1L, SYNJ1, SYP, SYT14, SYT5, SYT6,
TAOK1, TBC1D30, TFRC, TIGD3, TMEM121B, TMEM145, TMEM179, TMEM181, TMEM196, TMEM198, TMEM43, TNR, TPH2, TRIM4, TRIM67, TRIM9, TRMT61A, TRPC7, TSEN54, TTLL11, UCN, UNC13A, UNC80, VGF, VIP,
VSTM2L, VSX1, VTRNA1-1, VTRNA1-3, VWC2L, XKR4, XKR7, YIF1A, ZNF579, ZNF655, ZSWIM5, ZSWIM8

Set: REST_HCT116_hg19_1
